# CYSTAMINE DIHYDROCHLORIDE

Organism: Homo sapiens
Source: DGIdb

Targets (4):
- VDR (vitamin D receptor): DTC
- EHMT2 (euchromatic histone lysine methyltransferase 2): DTC
- MPHOSPH8 (M-phase phosphoprotein 8): DTC
- MAPT (microtubule associated protein tau): DTC
